# CHEMBL292495

Organism: Homo sapiens
Source: DSigDB
Evidence: Therapeutic Target Database

Inhibitor (8):
PRKCG, PRKCD, PRKCQ, PRKCH, PRKCZ, PRKCE, PRKCA, PRKCB
